Gene list: MP_DECREASED_T_HELPER_17_CELL_NUMBER
Species: Mus musculus
Database: MSigDB 2026.2.Mm, Mammalian Phenotype Ontology
Description: reduced number of CD4-positive, alpha-beta T cells with the phenotype RORgamma-t-positive that produces IL-17
Exact source: MP:0010220

Members (8):
- Arid5a (AT-rich interaction domain 5A)
- Batf (basic leucine zipper transcription factor, ATF-like)
- Cd274 (CD274 antigen)
- Cd5 (CD5 antigen)
- Mir155 (microRNA 155)
- Siglech (sialic acid binding Ig-like lectin H)
- Slc1a5 (solute carrier family 1 (neutral amino acid transporter), member 5)
- Zranb1 (zinc finger, RAN-binding domain containing 1)
